Organism: Rattus norvegicus
Source: Alliance of Genome Resources disease annotations
Evidence codes: IAGP association of genotype and phenotype; IEA electronic annotation

Associated genes (3):
- Ccdc159 (coiled-coil domain containing 159): implicated via orthology, IEA based on Ccdc159 (Mmu)
- Ccdc188 (coiled-coil domain containing 188): implicated via orthology, IEA based on Ccdc188 (Mmu)
- Cntrob (centrobin, centriole duplication and spindle assembly protein): implicated, IAGP PMID:19710508; IAGP (Cntrob<hd>) PMID:19710508

Further genes annotated to more specific terms (4):
Brdt Pmfbp1 Sun5 Tsga10

Disease: male infertility due to acephalic spermatozoa
A spermatogenic failure characterized by male infertility caused by a majority of spermatozoa lacking heads.
Identifier: DOID:0112311
Synonyms: acephalic spermatozoa syndrome
Parent terms: is a spermatogenic failure
Child terms with annotated genes: spermatogenic failure 21 (1); spermatogenic failure 16 (1); spermatogenic failure 31 (1); spermatogenic failure 26 (1)
